Gene list: LINC02140
Species: Homo sapiens
Database: Enrichr library lncHUB lncRNA Co-Expression
Set type: genes whose expression correlates most with the named gene across public RNA-seq samples
Resource: https://amp.pharm.mssm.edu/lnchub/

Genes (100):
- ACSBG2 (acyl-CoA synthetase bubblegum family member 2)
- ACTL7A (actin like 7A)
- ACTL7B (actin like 7B)
- ACTL9 (actin like 9)
- ACTRT2 (actin related protein T2)
- ADAM30 (ADAM metallopeptidase domain 30)
- AKAP4 (A-kinase anchoring protein 4)
- ANKAR (ankyrin and armadillo repeat containing)
- ANKRD7 (ankyrin repeat domain 7)
- ARID1B (AT-rich interaction domain 1B)
- ATP8B4 (ATPase phospholipid transporting 8B4 (putative))
- BOD1L2 (biorientation of chromosomes in cell division 1 like 2)
- BPIFA3 (BPI fold containing family A member 3)
- BTBD18 (BTB domain containing 18)
- C10orf120 (chromosome 10 open reading frame 120)
- C10orf53 (chromosome 10 open reading frame 53)
- C10orf62 (chromosome 10 open reading frame 62)
- C16orf78 (chromosome 16 open reading frame 78)
- C16orf82 (chromosome 16 open reading frame 82)
- C1orf185 (chromosome 1 open reading frame 185)
- C20orf173 (chromosome 20 open reading frame 173)
- CAPZA3 (capping actin protein of muscle Z-line subunit alpha 3)
- CATSPERZ (catsper channel auxiliary subunit zeta)
- CCDC42 (coiled-coil domain containing 42)
- CCDC54 (coiled-coil domain containing 54)
- CCDC62 (coiled-coil domain containing 62)
- CCDC70 (coiled-coil domain containing 70)
- CCT8L2 (chaperonin containing TCP1 subunit 8 like 2)
- CETN1 (centrin 1)
- CIMIP4 (ciliary microtubule inner protein 4)
- CMTM2 (CKLF like MARVEL transmembrane domain containing 2)
- CYLC1 (cylicin 1)
- CYLC2 (cylicin 2)
- DNAJB8 (DnaJ heat shock protein family (Hsp40) member B8)
- EPPIN (epididymal peptidase inhibitor)
- EPPIN-WFDC6 (EPPIN-WFDC6 readthrough)
- FAM24A (family with sequence similarity 24 member A)
- FAM47B (family with sequence similarity 47 member B)
- FKBP6 (FKBP prolyl isomerase family member 6 (inactive))
- FSCB (fibrous sheath CABYR binding protein)
- GARIN3 (golgi associated RAB2 interactor family member 3)
- GCNT7 (glucosaminyl (N-acetyl) transferase family member 7)
- GK2 (glycerol kinase 2)
- H1-7 (H1.7 linker histone)
- HMGB4 (high mobility group box 4)
- INO80D (INO80 complex subunit D)
- IQCF2 (IQ motif containing F2)
- IQCF3 (IQ motif containing F3)
- IRGC (immunity related GTPase cinema)
- KIF2B (kinesin family member 2B)
- LELP1 (late cornified envelope like proline rich 1)
- OCLM
- ODF1 (outer dense fiber of sperm tails 1)
- OOSP2 (oocyte secreted protein 2)
- P3R3URF (PIK3R3 upstream open reading frame)
- PAPOLB (poly(A) polymerase beta)
- PDHA2 (pyruvate dehydrogenase E1 subunit alpha 2)
- PGK2 (phosphoglycerate kinase 2)
- PHF7 (PHD finger protein 7)
- POM121L12 (POM121 transmembrane nucleoporin like 12)
- PPP3R2 (protein phosphatase 3 regulatory subunit B, beta)
- PRKACG (protein kinase cAMP-activated catalytic subunit gamma)
- PRM1 (protamine 1)
- PRM2 (protamine 2)
- PRM3 (protamine 3)
- PRR30 (proline rich 30)
- RNF151 (ring finger protein 151)
- SAXO1 (stabilizer of axonemal microtubules 1)
- SCP2D1 (SCP2 sterol binding domain containing 1)
- SEPTIN12 (septin 12)
- SHCBP1L (SHC binding and spindle associated 1 like)
- SMCP (sperm mitochondria associated cysteine rich protein)
- SPACA7 (sperm acrosome associated 7)
- SPATA16 (spermatogenesis associated 16)
- SPATA19 (spermatogenesis associated 19)
- SPATA3 (spermatogenesis associated 3)
- SPATA31F1 (SPATA31 subfamily F member 1)
- SPATA31G1 (SPATA31 subfamily G member 1)
- SPDYE1 (speedy/RINGO cell cycle regulator family member E1)
- SPDYE16 (speedy/RINGO cell cycle regulator family member E16)
- SPDYE5 (speedy/RINGO cell cycle regulator family member E5)
- SPEM1 (spermatid maturation 1)
- SPEM2 (SPEM family member 2)
- SPPL2C (signal peptide peptidase like 2C)
- SSMEM1 (serine rich single-pass membrane protein 1)
- SUN5 (Sad1 and UNC84 domain containing 5)
- TEX38 (testis expressed 38)
- TEX44 (testis expressed 44)
- TEX51 (testis expressed 51)
- TKTL2 (transketolase like 2)
- TMCO2 (transmembrane and coiled-coil domains 2)
- TMCO5A (transmembrane and coiled-coil domains 5A)
- TNP2 (transition protein 2)
- TPD52L3 (TPD52 like 3)
- TSACC (TSSK6 activating cochaperone)
- TSPAN16 (tetraspanin 16)
- TSSK1B (testis specific serine kinase 1B)
- UBQLN3 (ubiquilin 3)
- ZNRF4 (zinc and ring finger 4)
- ZPBP (zona pellucida binding protein)
